chemoattractant activity
Homo sapiens, Harmonizome dataset GO Molecular Function Annotations 2015

Providing the environmental signal that initiates the directed movement of a motile cell or organism towards a higher concentration of that signal. (Gene Ontology, GO_0042056)

Link: http://amigo.geneontology.org/amigo/term/GO:0042056
Set type: molecular function

Genes (24):
- SAA2 (serum amyloid A2)
- CCL5 (C-C motif chemokine ligand 5)
- FGF7 (fibroblast growth factor 7)
- HGF (hepatocyte growth factor)
- CCL3 (C-C motif chemokine ligand 3)
- PDGFB (platelet derived growth factor subunit B)
- FGF10 (fibroblast growth factor 10)
- VEGFC (vascular endothelial growth factor C)
- LGALS3 (galectin 3)
- CCL16 (C-C motif chemokine ligand 16)
- SAA4 (serum amyloid A4, constitutive)
- FGF2 (fibroblast growth factor 2)
- HMGB1 (high mobility group box 1)
- VEGFD (vascular endothelial growth factor D)
- CCL15 (C-C motif chemokine ligand 15)
- SCG2 (secretogranin II)
- NTF3 (neurotrophin 3)
- SAA1 (serum amyloid A1)
- BMP4 (bone morphogenetic protein 4)
- VEGFA (vascular endothelial growth factor A)
- ALKBH1 (alkB homolog 1, histone H2A dioxygenase)
- HMGB2 (high mobility group box 2)
- FGF8 (fibroblast growth factor 8)
- MIF (macrophage migration inhibitory factor)
